Gene list: DCC mediated attractive signaling
Species: Homo sapiens
Database: Harmonizome dataset Reactome Pathways 2014
Link: http://www.reactome.org/PathwayBrowser/#/R-HSA-418885
Set type: pathway

Genes (14):
ABLIM1, ABLIM2, ABLIM3, CDC42, DCC, DOCK1, FYN, NCK1, NTN1, PTK2, RAC1, SRC, TRIO, WASL
